GO term: polypeptide N-acetylgalactosaminyltransferase activity
Species: Dictyostelium discoideum
Database: Gene Ontology annotations
Description: Catalysis of the reaction: UDP-N-acetyl-D-galactosamine + polypeptide = UDP + N-acetyl-D-galactosaminyl-polypeptide. This reaction is the modification of serine or threonine residues in polypeptide chains by the transfer of a N-acetylgalactose from UDP-N-acetylgalactose to the hydroxyl group of the amino acid; it is the first step in O-glycan biosynthesis.
Identifier: GO:0004653
Parent terms: is a acetylgalactosaminyltransferase activity; is a catalytic activity, acting on a protein
Aspect: molecular function
Evidence codes: IBA biological aspect of ancestor; IDA direct assay

Genes annotated directly (1):
- gnt2 (GlcNAc transferase): enables, IDA PMID:14551185; IBA
